# synaptic assembly at neuromuscular junction (GO:0051124)

Organism: Rattus norvegicus
Source: miEAA, GO Annotations indirect mature

microRNAs (1):
rno-miR-195-5p
